ZNF286A (zinc finger protein 286A)
Homo sapiens, ChEA3 tissue library, cervix

Content: genes co-expressed with the factor in samples of this tissue

Co-expressed genes (300):
WDR36, FBXW2, CAND1, CHUK, ICE2, C2CD5, AQR, TMEM181, MLH3, SLF2, HECTD1, DNM1L, GGNBP2, PYGO1, GPAM, ATR, WDR35, DCAF17, MCM8, DNAJC10, ABCC4, ZNF587B, ATG2B, DHX15, ZNF507,
GDAP2, FANCM, SLC35F5, KLHDC2, SETX, GEN1, PCNX1, XPO1, RANBP2, RBBP4, SCAF8, MGA, TEX10, RALGAPB, MON2, XPO4, ZDHHC17, RABGAP1, TOGARAM1, IFT80, MPDZ, UBR3, ZNF623, NF1, SMARCAD1,
RP11-1070B7.3, TTC19, TRAPPC8, AHCTF1, CEP78, RUFY2, HIF1AN, PPP1R9A, ZMYM2, UBE3A, MFN1, RBM12, S100PBP, UHRF2, TUBGCP5, RMP64, LATS1, EIF4A2, ZNF639, KIAA0753, TXNRD3, CMTR2, LMBR1, STAG1, ZNF180,
SACS, BRCA2, ALS2, MATR3, ANAPC1, PM20D2, AC011330.5, ASCC3, NBEAL1, ZNF248, UGGT2, KNL1, ALMS1, ZDHHC21, IPO11, TP53BP1, CEP97, RIF1, ZMYM1, DDX52, NFXL1, RC3H2, DNAJC13, DHX36, CHD8,
RP11-123N4.4, MCOLN3, PIK3R4, ZNF189, PDZD8, ANAPC4, SMC6, UTP20, TAF2, DCUN1D4, MAPK8, REV1, ZYG11A, METTL8, SPIN3, ANGEL2, USP34, NHLRC2, NCBP1, AFDN, IREB2, PPIP5K2, PRPF40A, BMPR1A, PGAP1,
CEP120, BIRC6, PLEKHA1, WDR33, PACRGL, PAWR, THADA, WDR75, KTN1, VPS13A, CCDC14, SNX14, KCTD9P1, ARHGAP5, NUP43, TAS2R14, TEX2, DNA2, UGGT1, SLC25A36, NAA25, ADGRA3, SENP6, PLEKHA8, TAF1D,
ZYG11B, VPS13C, MDN1, PRR14L, FANCD2, USP9X, B3GALNT2, DOP1A, UBR1, TOPBP1, DIP2B, ALG10B, MACF1, RBMX, PMS1, DMTF1, HLCS, NOP56, PRPF39, DST, GUF1, TRPM7, ABCB10, OTUD3, CHD9,
ZBTB37, REV3L, POLQ, POTEI, TRIM59, MYH10, SLC30A6, UMPS, MTAP, HEATR1, CCNJ, ENTPD4, POLR1B, DYNC1LI2, U2SURP, TNRC6A, ZFYVE9, SHPRH, ZNF621, ETNK1, RGPD8, SUV39H2, GJC1, SUPT20H, SLC25A16,
FRYL, SLC4A7, QTRT2, KPNA1, EEF1A1P25, LRBA, USP24, TAS2R15P, DCAF13P3, BTAF1, RP11-107K17.2, SP3, ERCC6L2, HEATR3, RYK, WDR11, CEP295, IQCB1, MTX3, SPICE1, NOM1, DGKH, GAPVD1, GTF2H2C_2, CEP57,
CAPN7, HPS4, MBTD1, RP11-401G5.1, GFM1, NF2, ZNF770, PCNX4, SLC12A2, IDE, INTS2, SMCHD1, WAPL, TBL1XR1, ECPAS, SLC33A1, CEP192, CSRNP2, LRIG3, SREK1, FMNL2, SRSF10, RP11-56B16.1, NAPB, ZNF572,
EXOSC6, UBA5, THOC5, TAS2R31, CEMIP2, FBXL4, PANK3, TNPO1P1, NCBP3, CASD1, SNX13, RALGAPA1, PIGW, TAS2R50, FAM135A, RP11-508N12.3, TAS2R19, TTF2, UTP15, RP11-30L15.4, ZDBF2, MAN2A1, ARFGEF2, PTPDC1, OPA1,
MAP4K3, FAN1, MPHOSPH9, SCO1, CTC-463N11.1, RP11-578F21.1, OR7E162P, EIF3FP1, TTC14, CREBZF, PATJ, FZD4, SOCS4, NLK, RP11-603K19.1, NAA35, NAPEPLD, ZNF148, PHF20L1, RP11-475E11.2, RABEP1, RAB3GAP2, DERL1, ACADSB, PANX1
